# ErbB-3 class receptor binding

Organism: Sus scrofa
Source: Gene Ontology annotations
Aspect: molecular function
Evidence codes: IEA electronic annotation

Binding to the protein-tyrosine kinase receptor ErbB-3/HER3.

Genes annotated directly (3):
- ERBB2 (erb-b2 receptor tyrosine kinase 2): enables, IEA
- ERBB3 (erb-b2 receptor tyrosine kinase 3): enables, IEA
- PIK3R1 (phosphoinositide-3-kinase regulatory subunit 1): enables, IEA

Identifier: GO:0043125
Synonyms: HER3 receptor binding
Parent terms: is a signaling receptor binding
